mitochondrial translation (GO:0032543)
Caenorhabditis elegans, WormEnrichr library GO Biological Process GeneRIF

Set type: genes linked to the term through PubMed papers that mention both

Genes (50):
- atad-3 (ATPase family AAA domain-containing protein 3)
- atfs-1 (Stress activated transcription factor atfs-1)
- atl-1 (Serine/threonine-protein kinase ATR;non-specific serine/threonine protein kinase)
- bar-1 (Beta-catenin/armadillo-related protein 1)
- ced-3 (Cell death protein 3 subunit p17)
- ced-4 (Cell death protein 4)
- ced-9 (Apoptosis regulator ced-9)
- cep-1 (Transcription factor cep-1)
- clk-1 (NADPH-dependent 3-demethoxyubiquinone 3-hydroxylase, mitochondrial)
- coq-3 (Ubiquinone biosynthesis O-methyltransferase, mitochondrial)
- coq-8 (Atypical kinase coq-8, mitochondrial)
- cox-5B (COX5B-domain-containing protein)
- daf-12 (Nuclear hormone receptor HR3;Nuclear hormone receptor family member daf-12)
- daf-16 (Forkhead box protein O)
- daf-18 (Phosphatidylinositol 3,4,5-trisphosphate 3-phosphatase and dual-specificity protein phosphatase daf-18)
- dlk-1 (Mitogen-activated protein kinase kinase kinase dlk-1)
- dnj-27 (DnaJ homolog subfamily C member 10;Thioredoxin domain-containing protein)
- egl-1 (Programmed cell death activator egl-1)
- fahd-1 (Oxaloacetate tautomerase fahd-1, mitochondrial)
- flad-1 (FAD synthase;Molybdenum cofactor biosynthesis protein-like region)
- fmo-2 (Flavin-containing monooxygenase)
- gars-1 (Glycine--tRNA ligase)
- gcn-2 (Eukaryotic translation initiation factor 2-alpha kinase gcn-2)
- grl-21 (Ground-like domain-containing protein)
- haf-1 (HAlF transporter (PGP related))
- hlh-13 (Helix-loop-helix protein 13)
- hlh-30 (Helix-loop-helix protein 30)
- hmgr-1 (3-hydroxy-3-methylglutaryl coenzyme A reductase)
- ire-1 (Serine/threonine-protein kinase;non-specific serine/threonine protein kinase)
- jmjd-1.2 (JmjC domain-containing protein;Lysine-specific demethylase 7 homolog)
- jmjd-3.1 (JmjC domain-containing protein;Lysine-specific demethylase jmjd-3.1)
- mdt-15 (Mediator of RNA polymerase II transcription subunit 15)
- mev-1 (Succinate dehydrogenase cytochrome b560 subunit, mitochondrial)
- nduf-7 (putative NADH dehydrogenase)
- nhr-25 (Nuclear hormone receptor family member nhr-25)
- nuo-6 (NADH dehydrogenase)
- pals-39 (Protein containing ALS2cr12 (ALS2CR12) signature)
- pmk-3 (Mitogen-activated protein kinase pmk-3;mitogen-activated protein kinase)
- prdx-3 (putative peroxiredoxin prdx-3)
- ptr-24 (SSD domain-containing protein)
- rnr-1 (Ribonucleoside-diphosphate reductase large subunit)
- sek-3 (mitogen-activated protein kinase kinase)
- sir-2.1 (NAD-dependent protein deacetylase sir-2.1)
- skn-1 (BZIP domain-containing protein;Protein skinhead-1)
- slc-25A37 (Mitoferrin)
- spg-7 (AFG3-like protein spg-7)
- sqrd-1 (FAD/NAD(P)-binding domain-containing protein;Pyr_redox_2 domain-containing protein;Sulfide:quinone oxidoreductase, mitochondrial)
- tald-1 (Transaldolase)
- ubc-18 (Ubiquitin-conjugating enzyme E2 ubc-18)
- wwp-1 (E3 ubiquitin-protein ligase wwp-1)
